Organism: Xenopus tropicalis
Source: Gene Ontology annotations
Aspect: molecular function
Evidence codes: IBA biological aspect of ancestor

Genes annotated directly (2):
- grm7: enables, IBA
- grm8: enables, IBA

GO term: group III metabotropic glutamate receptor activity
A G protein-coupled receptor that is activated by L-AP-4 and inhibits adenylate cyclase activity.
Identifier: GO:0001642
Parent terms: is a adenylate cyclase inhibiting G protein-coupled glutamate receptor activity
